Regulator: Foxm1 (forkhead box M1)
Species: Mus musculus
Database: RegNetwork

Targets (67):
Anln, Aspm, Aurka, Aurkb, Birc5, Bub1b, Ccna2, Ccnb1, Ccnb2, Ccnf, Cdc20, Cdc25a, Cdc25b, Cdc25c, Cdca2, Cdca5, Cdk1, Cdkn2a, Cenpe, Cenpi, Cenpn, Cep55, Chtf18, Ckap2, Ckap2l,
Ctnnb1, Dach1, Dlgap5, Espl1, Gli1, Kif11, Kif18b, Kif22, Kif23, Kif2c, Kif4, Kntc1, Melk, Mki67, Mmp2, Mmp9, Nanog, Ncapg, Ncaph, Ndc80, Nek2, Npm1, Nusap1, Pbk, Pin1,
Plk1, Plk4, Pou5f1, Racgap1, Sgo1, Shcbp1, Ska3, Skp2, Spag5, Tk1, Top2a, Tpx2, Trip13, Ttk, Uhrf1, Vegfa, Zwilch
